Organism: Rattus norvegicus
Source: Rat Genome Database disease ontology annotations
Evidence codes: ISO sequence orthology

Genes annotated directly (1):
- Pyroxd1 (pyridine nucleotide-disulphide oxidoreductase domain 1): ISO from OMIM; ISO from ClinVar PMID:17576681

Disease: myofibrillar myopathy 8
A myofibrillar myopathy that is characterized by childhood onset of slowly progressive proximal muscle weakness and atrophy resulting in increased falls, gait problems, and difficulty running or climbing stairs, and has material basis in autosomal recessive inheritance of homozygous or compound heterozygous mutation in the PYROXD1 gene on chromosome 12p12.
Identifier: DOID:0080308
Synonyms: MFM8; PYROXD1-RELATED CONDITION
Parent terms: is a autosomal recessive disease; is a myofibrillar myopathy
